# regulation of chromosome segregation

Organism: Rattus norvegicus
Source: Gene Ontology annotations
Aspect: biological process
Evidence codes: IEA electronic annotation; ISO sequence orthology; ISS sequence or structural similarity

Any process that modulates the frequency, rate or extent of chromosome segregation, the process in which genetic material, in the form of chromosomes, is organized and then physically separated and apportioned to two or more sets.

Genes annotated directly (10):
- Bub3 (BUB3 mitotic checkpoint protein): involved in, ISO
- Ppp2r2d (protein phosphatase 2, regulatory subunit B, delta): involved in, ISS; ISO
- Kif2b (kinesin family member 2B): involved in, ISS; ISO
- Zfp207 (zinc finger protein 207): involved in, ISO
- Pum1 (pumilio RNA-binding family member 1): involved in, IEA; ISO
- Ppp2r2a (protein phosphatase 2, regulatory subunit B, alpha): involved in, ISS; IEA; ISO
- Kif2c (kinesin family member 2C): involved in, ISO
- Bub1 (BUB1 mitotic checkpoint serine/threonine kinase): involved in, IEA; ISO
- Wapl (WAPL cohesin release factor): acts upstream of or within, ISO
- Pum2 (pumilio RNA-binding family member 2): involved in, IEA; ISO

Further genes annotated to more specific terms (90):
Anapc11, Anapc15, Anapc2, Anapc4, Anapc5, Anapc7, Apc, Atm, Aurkb, Becn1, Birc5, Bub1b, C3h9orf78, Ccnb1, Cdc20, Cdc23, Cdc27, Cdc6, Cdk1, Cdk5rap2, Cenpe, Chfr, Chtf18, Cit, Csnk2a1,
Csnk2a2, Cul3, Dusp1, Dync1li1, Fbxo5, Gen1, Haspin, Hecw2, Hnrnpu, Hormad1, Iho1, Ik, Kat2b, Kat5, Khdc3, Klhl22, Knl1, Kntc1, Lcmt1, Mad1l1, Mad2l1, Mad2l1bp, Mapk15, Mos, Ncapd2,
Ncapd3, Ncapg, Ncapg2, Ncaph, Ncaph2, Ndc80, Nek6, Npb, Nsmce2, Numa1, Plk1, Plscr1, Prap1, Prpf4b, Rad18, Rad21, Rb1, Rcc2, Riok2, Rmi2, Sirt1, Sirt2, Ska1, Ska3, Smc2,
Smc4, Smc5, Smc6, Spdl1, Tacc3, Tex14, Tpr, Trip13, Ttk, Ube2c, Usp44, Xrcc3, Zw10, Zwilch, Zwint

Identifier: GO:0051983
Parent terms: is a regulation of cell cycle process
Regulates: regulates chromosome segregation
Child terms with annotated genes: regulation of sister chromatid segregation (72); positive regulation of chromosome segregation (28); negative regulation of chromosome segregation (30); regulation of homologous chromosome segregation (3); regulation of chromosome separation (65)
